GO term: Mpp10 complex
Species: Bos taurus
Database: Gene Ontology annotations
Description: A protein complex that forms a subcomplex of the 90S preribosome. In S. cerevisiae, it is composed of Mpp10p, Imp3p and Imp4p.
Identifier: GO:0034457
Parent terms: is a nuclear protein-containing complex; part of nucleolus; part of 90S preribosome
Aspect: cellular component
Evidence codes: IBA biological aspect of ancestor; IEA electronic annotation

Genes annotated directly (3):
- IMP3 (IMP U3 small nucleolar ribonucleoprotein 3): part of, IEA; IBA
- IMP4 (IMP U3 small nucleolar ribonucleoprotein 4): part of, IEA; IBA
- MPHOSPH10 (M-phase phosphoprotein 10): part of, IEA
